# ribonucleoside diphosphate catabolic process

Organism: Schizosaccharomyces pombe
Source: Gene Ontology annotations
Aspect: biological process
Evidence codes: IC inferred by curator

The chemical reactions and pathways resulting in the breakdown of a ribonucleoside diphosphate, a compound consisting of a nucleobase linked to a ribose sugar esterified with diphosphate on the sugar.

Genes annotated directly (1):
- ysa1 (subfamily NudF ADP-ribose diphosphatase Ysa1): involved in, IC

Further genes annotated to more specific terms (14):
- pgi1 (glucose-6-phosphate isomerase)
- fba1 (fructose-bisphosphate aldolase Fba1)
- pgk1 (phosphoglycerate kinase Pgk1)
- hxk1 (hexokinase 1)
- tdh1 (glyceraldehyde-3-phosphate dehydrogenase Tdh1)
- gpd3 (glyceraldehyde 3-phosphate dehydrogenase Gpd3)
- pfk1 (6-phosphofructokinase)
- ynd1 (apyrase)
- eno101 (enolase)
- hxk2 (hexokinase 2)
- tpi1 (triose-phosphate isomerase Tpi1)
- eno102 (enolase)
- pyk1 (pyruvate kinase)
- gpm1 (phosphoglycerate mutase Gpm1)

Identifier: GO:0009191
Synonyms: ribonucleoside diphosphate breakdown; ribonucleoside diphosphate catabolism; ribonucleoside diphosphate degradation
Parent terms: is a nucleoside diphosphate catabolic process; is a ribonucleoside diphosphate metabolic process
Child terms with annotated genes: purine ribonucleoside diphosphate catabolic process (13); pyrimidine ribonucleoside diphosphate catabolic process (1)
